Disease: syndromic X-linked intellectual disability Claes-Jensen type
Species: Rattus norvegicus
Database: Rat Genome Database disease ontology annotations
Description: A syndromic X-linked intellectual disability characterized by severe intellectual deficit associated with variable clinical manifestations including spasticity, cryptorchidism, maxillary hypoplasia, alopecia areata, epilepsy, short stature, impaired speech and behavioral problems that has material basis in mutation in the KDM5C gene on chromosome Xp11.
Identifier: DOID:0060809
Synonyms: KDM5C-related condition; KDM5C-related disorder; MRXS16; MRXSCJ; MRXSJ; syndromic X-linked intellectual developmental disorder 16
Parent terms: is a syndromic X-linked intellectual disability; is a X-linked recessive disease
Evidence codes: ISO sequence orthology; ISS sequence or structural similarity

Genes annotated directly (3):
- Ddx3x (DEAD-box helicase 3, X-linked): ISO from ClinVar PMID:22722829
- Fgd1 (FYVE, RhoGEF and PH domain containing 1): ISO from ClinVar PMID:25741868
- Kdm5c (lysine demethylase 5C): ISO from CTD; ISO from OMIM; ISO from ClinVar PMID:15586325; 2 more
